GO term: calcitonin gene-related peptide binding
Species: Macaca mulatta
Database: Gene Ontology annotations
Description: Binding to calcitonin gene-related peptide (CGRP).
Identifier: GO:1990407
Synonyms: calcitonin-gene-related peptide binding; calcitonin-gene-related polypeptide binding; CGRP polypeptide binding
Parent terms: is a calcitonin family binding
Aspect: molecular function
Evidence codes: IEA electronic annotation

Genes annotated directly (1):
- RAMP1 (receptor activity modifying protein 1): enables, IEA
